# anterior presumptive neural plate

Organism: Danio rerio
Source: FishEnrichr library Anatomy GeneRIF Predicted zscore
Set type: genes predicted for the term from their co-expression with genes already linked to it

Genes (46):
alcamb, ascl1a, ascl1b, boc, cdh2, cdx4, dla, dld, dlx3b, dmbx1a, epha4a, fgf3, foxa2, gbx2, gpc4, her12, her8a, hes3, hmx4, hoxd4a, isl2a, lamb1a, msgn1, neurog1, notch3,
nr2f1a, nrarpa, olig4, otx2b, pcdh18b, pitx3, pou3f2b, rax, rbmx, sae1, sec31a, six3b, smo, sox11a, sox2, tfap2a, vangl2, wls, wnt5b, wnt8-2, yap1
